Organism: Rattus norvegicus
Source: Rat Genome Database disease ontology annotations
Evidence codes: ISO sequence orthology

Genes annotated directly (1):
- Mpz (myelin protein zero): ISO from CTD; ISO from OMIM; ISO from ClinVar PMID:10071056

Disease: Charcot-Marie-Tooth disease type 2I
A Charcot-Marie-Tooth disease type 2 that has material basis in heterozygous mutation in the myelin protein-zero gene (MPZ) on chromosome 1q23.
Identifier: DOID:0110158
Synonyms: Charcot-Marie-Tooth disease, axonal, autosomal dominant, type 2I; Charcot-Marie-Tooth disease, axonal, type 2I; Charcot-Marie-Tooth neuropathy, axonal, type 2I; Charcot-Marie-Tooth neuropathy, type 2I; CMT 2I; CMT2I
Parent terms: is a Charcot-Marie-Tooth disease type 2; is a autosomal dominant disease
